ETV5 (ETS variant transcription factor 5)
Homo sapiens, ChEA3, Enrichr query co-occurrence library

Content: the 300 genes that most often appear with the factor in gene lists submitted for enrichment analysis

Co-occurring genes (299):
DUSP6, EGR1, BHLHE40, ETV4, CCND1, FOS, PHLDA1, SPRY4, NCOA3, DUSP4, JUN, HOOK2, SPRY2, ETV1, MYC, LRIG1, AURKB, DUSP12, DUSP5, CDKN1A, DDIT4, SERPINE2, THBS1, PXDN, SGK1,
ENC1, CCN2, SERPINB8, ID2, ITM2C, DPYSL2, PRNP, TXNIP, SLC2A3, DLEC1, SMIM29, CD44, ATF3, GDF15, SPRED2, SPRED1, GATD3, CXXC1, MAFF, IER3, CCN1, NRP1, VEGFA, PSAT1, LGALS1,
RGS2, ID3, EMP1, KLF6, VCAN, DDR2, SLC7A5, VIM, SPRY1, NR4A1, ID1, ERRFI1, FN1, CCND2, FGFR1, HBEGF, SLC7A11, MT2A, PDPK1, HMOX1, ARID5B, VSIG2, NDRG1, PMEPA1, TIMP3,
EPAS1, TRIB1, SERPINE1, ETS1, IGFBP4, TNC, TRIB2, KLF4, GADD45A, NT5E, GJA1, RRM2, EPHA2, HOOK1, PLAU, IGFBP3, SLC2A1, CELSR1, ASNS, JUNB, PLK2, CDK6, ALCAM, TFRC, PLPPR3,
ANXA1, STC2, PCDHB16, UPP1, FOSL2, PTP4A3, JAG1, EGR2, FANCA, ZFP36L1, KLF9, CYP1B1, PKN1, ARL4C, RND3, PTGS2, TRAF3, TGM2, IRS2, KLF2, CADM1, FADS1, PLPP3, TINAGL1, PLAUR,
FSCN1, MEF2C, ABCA1, SPARC, ACTN1, GADD45B, CA2, SOX9, EFNB2, TNFRSF12A, MGLL, CKB, NR4A2, TGFBI, SOX4, RHOB, NIBAN1, TNFRSF21, HHAT, FOSL1, FHL2, EGR3, CXCL10, CD9, SLC20A1,
BCL6, SLC25A21, KIT, CEBPB, SLC1A4, MRTFA, SDC4, PRKCSH, FOSB, AKAP12, CCL2, HEY1, INSIG1, MAFB, MLF2, ITGA6, CAV1, MTHFD2, APOE, TIMP1, TOP2A, TRIB3, ETS2, FZD7, ADM,
CXCR4, CTDSP2, AHNAK, PIK3R1, PMAIP1, CNTN1, NFIA, SMAD3, CDC42EP3, LRP8, COL4A1, CITED2, LONP1, SLC38A1, NELL2, GSN, BTG2, SLC7A1, TCF7L2, GEM, BCAT1, RGL1, COL1A1, ITGB5, TGFBR2,
PXMP2, DHRS3, S100A6, LMO4, IGFBP5, TIMP2, ADAM19, SULF2, TNS3, EPHA4, SOCS2, SMAD7, HMGCS1, TGFB2, UBASH3B, FST, TGIF1, GNPDA1, IFITM1, LDLR, MKI67, IFITM3, ATP1B1, FABP5P1, IGFBP2,
DNPEP, SORL1, SOCS3, PHGDH, ENO2, COL4A2, SLC1A3, LEF1, HMGA2, TUBB2A, RAB31, IER5, TSC22D3, CHEK2, DPYSL3, KITLG, CSTB, BCL2, LPAR1, EPS8, PRDM1, SEL1L3, HSPH1, ZFP36, INHBA,
TGFBR3, FZD9, ANXA2, FASN, SLC29A1, FKBP5, CAMK2N1, PDGFA, LGALS3, CRIM1, TNFAIP3, LGALS3BP, POLR1G, CDK1, HSPB1, DCLK1, TSC22D1, MYCBP2, NFIB, AXL, NUAK1, FGFR2, MAP1B, LAMC1, SEMA3C,
HMGA1, FLNB, SOAT2, CHAC1, CEMIP2, MAF, RAI14, ENPP2, LHFPL2, BASP1, FRMD6, TUBB6, IER2, FYN, KLF10, ASS1, ICAM1, MTSS1, MYO10, RUNX1, DAPK1, COTL1, SIPA1L2, DAB2
